# complement component 5 deficiency

Organism: Homo sapiens
Source: Harmonizome dataset DISEASES Text-mining Gene-Disease Association Evidence Scores
Set type: disease
Association: gene-disease associations from automated text-mining of biomedical literature
Measurement: association by text-mining

OMIM mapping confirmed by DO. [SN]. (Human Disease Ontology, DOID_8158)

Genes (19):
- C5 (complement C5)
- C5AR1 (complement C5a receptor 1)
- AP2M1 (adaptor related protein complex 2 subunit mu 1)
- RDH11 (retinol dehydrogenase 11)
- CR1 (complement C3b/C4b receptor 1 (Knops blood group))
- C3 (complement C3)
- C1R (complement C1r)
- H2AC20 (H2A clustered histone 20)
- H2AC18 (H2A clustered histone 18)
- H2AC19 (H2A clustered histone 19)
- CFP (complement factor properdin)
- CFB (complement factor B)
- C4A (complement C4A (Chido/Rodgers blood group))
- NR1H4 (nuclear receptor subfamily 1 group H member 4)
- NPPB (natriuretic peptide B)
- CFH (complement factor H)
- PIGA (phosphatidylinositol glycan anchor biosynthesis class A)
- PDGFB (platelet derived growth factor subunit B)
- CP (ceruloplasmin)
